PMC9552407-12967 2022 3676 MOESM1 ESM.docx-2-PRKCE PRKCE
Homo sapiens, Enrichr library Rummagene kinases

Study: PMC9552407
Set type: gene sets mined from supplementary tables of open-access papers
Resource: https://rummagene.com/

Genes (40):
AEBP2, CNOT2, CREBZF, CSNK1G1, DCUN1D3, ELF2, ELK4, ENPP5, EPOR, ERC1, FBXL4, FDX2, GLIPR1, GPR155, GRAMD4, IGF1R, MAFB, MAP1B, MOSPD1, MTMR2, MTSS1, NFIC, NRF1, PA2G4, PLCE1,
PLEKHH1, RELCH, RNF217, SDC2, SPPL2A, SPTLC2, TENT4B, TSC22D1, TSHZ3, TSPAN5, VAV3, VMP1, WBP1L, ZXDA, ZXDB
